GO term: threonine deaminase activity
Species: Candida albicans SC5314
Database: Gene Ontology annotations
Description: Catalysis of the reaction: L-threonine = 2-oxobutanoate + NH4.
Identifier: GO:0004794
Synonyms: L-threonine ammonia-lyase (2-oxobutanoate-forming); L-threonine ammonia-lyase activity; L-threonine deaminase activity; L-threonine dehydratase activity; threonine dehydrase activity
Parent terms: is a ammonia-lyase activity
Aspect: molecular function
Evidence codes: IBA biological aspect of ancestor

Genes annotated directly (3):
- CHA1 (Cha1p): enables, IBA
- ILV1 (threonine ammonia-lyase): enables, IBA
- CAALFM_C306280WA (L-serine/L-threonine ammonia-lyase): enables, IBA
